defense response to protozoan
Drosophila melanogaster, Gene Ontology annotations

Reactions triggered in response to the presence of a protozoan that act to protect the cell or organism.

Identifier: GO:0042832
Synonyms: defence response to pathogenic protozoa; defence response to protozoa; defence response to protozoon; defense response to pathogenic protozoa; defense response to protozoa; defense response to protozoon
Parent terms: is a response to protozoan; is a defense response to other organism
Aspect: biological process
Evidence codes: IDA direct assay; IMP mutant phenotype

Genes annotated directly (6):
- CG10345 (uncharacterized protein): involved in, IMP PMID:27280707
- CG31741 (uncharacterized protein): involved in, IMP PMID:27280707
- crq (croquemort): involved in, IMP PMID:27280707
- Drs (Drosomycin): involved in, IDA PMID:18657321
- Drsl2 (Drosomycin-like 2): involved in, IDA PMID:18657321
- l(2)34Fc (lethal (2) 34Fc): involved in, IMP PMID:12032070
